cytolytic granule membrane
Homo sapiens, Gene Ontology annotations

The lipid bilayer surrounding the cytolytic granule.

Identifier: GO:0101004
Parent terms: is a lysosomal membrane; part of cytolytic granule
Aspect: cellular component
Evidence codes: EXP inferred from experiment; IDA direct assay; IEA electronic annotation

Genes annotated directly (5):
- KIF5B (kinesin family member 5B): located in, EXP PMID:24088571; IEA
- STXBP2 (syntaxin binding protein 2): is active in, IDA PMID:26771955 | located in, IEA
- LAMP1 (lysosome associated membrane protein 1): located in, EXP PMID:2022921; IDA PMID:24088571; IEA
- NKG7 (natural killer cell granule protein 7): located in, IDA PMID:8570616; IEA
- ARL8B (ARF like GTPase 8B): located in, IDA PMID:24088571; IEA
